Abnormal Hair Follicle Development MP:0003704
Mus musculus, Enrichr library MGI Mammalian Phenotype Level 4 2024

Set type: genes associated with a phenotype
Resource: http://www.informatics.jax.org/

Genes (36):
- Acer1 (alkaline ceramidase 1)
- Adam17 (a disintegrin and metallopeptidase domain 17)
- Ass1 (argininosuccinate synthetase 1)
- C8ORF44-SGK3
- Chuk (conserved helix-loop-helix ubiquitous kinase)
- Ctnnb1 (catenin beta 1)
- Ctsl (cathepsin L)
- Cyp26b1 (cytochrome P450, family 26, subfamily b, polypeptide 1)
- Eda (ectodysplasin-A)
- Edar (ectodysplasin-A receptor)
- Edaradd (EDAR associated via death domain)
- Egfr (epidermal growth factor receptor)
- En1 (engrailed 1)
- Fgf20 (fibroblast growth factor 20)
- Fgfr2 (fibroblast growth factor receptor 2)
- Foxn1 (forkhead box N1)
- Gab1 (growth factor receptor bound protein 2-associated protein 1)
- Gsdma (gasdermin A)
- Ift27 (intraflagellar transport 27)
- Igf1 (insulin-like growth factor 1)
- Ksr1 (kinase suppressor of ras 1)
- Lama5 (laminin, alpha 5)
- Lef1 (lymphoid enhancer binding factor 1)
- Lrp4 (low density lipoprotein receptor-related protein 4)
- Mir205 (microRNA 205)
- Nog (noggin)
- Ppard (peroxisome proliferator activator receptor delta)
- Pygo2 (pygopus 2)
- Scd1 (stearoyl-Coenzyme A desaturase 1)
- Shh (sonic hedgehog signaling molecule)
- Tal1 (T cell acute lymphocytic leukemia 1)
- Tgfa (transforming growth factor alpha)
- Tmem79 (transmembrane protein 79)
- TP63
- Traf6 (TNF receptor-associated factor 6)
- Trps1 (transcriptional repressor GATA binding 1)
